# abnormal acrosome assembly

Organism: Mus musculus
Source: Mouse Genome Informatics, Mammalian Phenotype annotations of single-gene genotypes

any anomaly in the formation of the acrosome from the spermatid Golgi

Genes whose perturbation gives this phenotype (31):
- Acrbp (proacrosin binding protein): Acrbp<tm1Tba>/Acrbp<tm1Tba> PMID:27303034
- Actl9 (actin-like 9): Actl9<em1Glin>/Actl9<em1Glin> PMID:33626338
- AU040320 (expressed sequence AU040320): AU040320<tm1b(EUCOMM)Wtsi>/AU040320<tm1b(EUCOMM)Wtsi> PMID:29991750
- Brdt (bromodomain, testis-specific): Brdt<tm1Djw>/Brdt<tm1Djw> PMID:17728347
- Ccdc157 (coiled-coil domain containing 157): Ccdc157<em1Ymxi>/Ccdc157<em1Ymxi> PMID:38509755
- Ccdc87 (coiled-coil domain containing 87): Ccdc87<tm1(KOMP)Vlcg>/Ccdc87<tm1(KOMP)Vlcg> PMID:29733332
- Cep78 (centrosomal protein 78): Cep78<em1Xjg>/Cep78<em1Xjg> PMID:36756949
- Cetn1 (centrin 1): Cetn1<tm1.1Wbae>/Cetn1<tm1.1Wbae> PMID:23641067
- Cfap65 (cilia and flagella associated protein 65): Cfap65<em1Yqt>/Cfap65<em1Yqt> PMID:34231842
- Ct55 (cancer/testis antigen 55): Ct55<em2Xdzg>/Y PMID:36481789
- Cyp19a1 (cytochrome P450, family 19, subfamily a, polypeptide 1): Cyp19a1<tm1Esi>/Cyp19a1<tm1Esi> PMID:10393934
- Dcaf17 (DDB1 and CUL4 associated factor 17): Dcaf17<tm1.1Assi>/Dcaf17<tm1.1Assi> PMID:29907856
- Fads2 (fatty acid desaturase 2): Fads2<tm1Mtna>/Fads2<tm1Mtna> PMID:21653892
- Galnt3 (polypeptide N-acetylgalactosaminyltransferase 3): Galnt3<tm1Tok>/Galnt3<tm1Tok> PMID:23052838
- Ggnbp2 (gametogenetin binding protein 2): Ggnbp2<Gt(IST12476F10)Tigm>/Ggnbp2<Gt(IST12476F10)Tigm> PMID:28823874
- Golga2 (golgin A2): Golga2<tm1.2Baos>/Golga2<tm1.2Baos> PMID:28055014
- Kdm3a (lysine (K)-specific demethylase 3A): Kdm3a<Gt(YHA186)Byg>/Kdm3a<Gt(YHA186)Byg> PMID:17943087
- Pcsk4 (proprotein convertase subtilisin/kexin type 4): Pcsk4<tm1Mbi>/Pcsk4<tm1Mbi> PMID:22357636
- Pdcl2 (phosducin-like 2): Pdcl2<em1Ncvc>/Pdcl2<em1Ncvc> PMID:36278277
- Pfn3 (profilin 3): Pfn3<em1Hsc>/Pfn3<em1Hsc> PMID:34869336; Pfn3<em2Hsc>/Pfn3<em2Hsc> PMID:34869336; Pfn3<em3Hsc>/Pfn3<em3Hsc> PMID:34869336
- Pfn4 (profilin family, member 4): Pfn4<em1Hsc>/Pfn4<em1Hsc> PMID:35950913; Pfn4<em2Hsc>/Pfn4<em2Hsc> PMID:35950913
- Rfx2 (regulatory factor X, 2 (influences HLA class II expression)): Rfx2<tm1.1Wrth>/Rfx2<tm1.1Wrth> PMID:26162102; Rfx2<tm1.2Wrth>/Rfx2<tm1.2Wrth> PMID:26162102
- Sec23ip (Sec23 interacting protein): Sec23ip<tm1.1Katn>/Sec23ip<tm1.1Katn> PMID:21640725
- Septin12 (septin 12): Septin12<em1Lych>/Septin12<em1Lych> PMID:35547809
- Slc9a8 (solute carrier family 9 (sodium/hydrogen exchanger), member 8): Slc9a8<tm1d(KOMP)Wtsi>/Slc9a8<tm1d(KOMP)Wtsi> PMID:28476888
- Smap2 (small ArfGAP 2): Smap2<tm1Sata>/Smap2<tm1Sata> PMID:23864717
- Spast (spastin): Spast<tm1a(KOMP)Wtsi>/Spast<tm1a(KOMP)Wtsi> PMID:36971361
- Spem2 (SPEM family member 2): Spem2<em1Smoc>/Spem2<em1Smoc> PMID:38421455
- Taf4b (TATA-box binding protein associated factor 4b): Taf4b<tm1Rtj>/Taf4b<tm1Rtj> PMID:15774719
- Tbc1d20 (TBC1 domain family, member 20): Tbc1d20<em1Djsi>/Tbc1d20<em1Djsi> PMID:25476608
- Tmc7 (transmembrane channel-like gene family 7): Tmc7<em1Zjl>/Tmc7<em1Zjl> PMID:39269275

Further genes annotated to more specific terms (63):
repro17, Ica1l, Spaca1, Dpy19l2, Zpbp, repro47, Cstf2t, Gba2, Tmf1, repro24, Styx, Pms2, Golga3, Osbp2, Ppp1cc, repro15, Kmt2e, Fam209, Setx, Sun5, M1ap, Sox30, Vps13b, repro13, Gmcl1,
Dpcd, inft8, Csnk2a2, repro28, repro20, Tent5d, Tdrd5, Brd7, Akap9, Ing2, repro10, Cadm1, Vps54, Brwd1, Ccdc136, repro26, inft9, rsph, inft4, Sirt1, Spag4, Fsip1, Dnah17, Sun3, Pick1,
Pla2g3, Dcun1d1, Gopc, Agfg1, Kcnj6, Ssmem1, repro21, repro49, Slc72a1, Jam3, Tysnd1, repro16, Katnb1

Identifier: MP:0031354
Synonyms: abnormal acrosome formation
Parent terms: is a abnormal spermiogenesis; is a abnormal acrosome morphology
Child terms with annotated genes: globozoospermia (75); abnormal proacrosomal vesicle fusion (13)
